Organism: Xenopus tropicalis
Source: Gene Ontology annotations
Aspect: biological process
Evidence codes: IBA biological aspect of ancestor

Genes annotated directly (1):
- acer3 (alkaline ceramidase 3): involved in, IBA

GO term: phytosphingosine biosynthetic process
The chemical reactions and pathways resulting in the formation of phytosphingosine, (2S,3S,4R)-2-aminooctadecane-1,3,4-triol.
Identifier: GO:0071602
Synonyms: phytosphingosine anabolism; phytosphingosine biosynthesis; phytosphingosine formation; phytosphingosine synthesis
Parent terms: is a phytosphingosine metabolic process; is a polyol biosynthetic process; is a sphingoid biosynthetic process
